microRNA set: G protein-coupled receptor activity
Species: Mus musculus
Database: miEAA, miRPathDB GO Molecular function mature

microRNAs (13):
mmu-miR-1191b-3p, mmu-miR-1224-5p, mmu-miR-130a-3p, mmu-miR-130b-3p, mmu-miR-301a-3p, mmu-miR-3073a-3p, mmu-miR-3079-5p, mmu-miR-34b-3p, mmu-miR-466b-5p, mmu-miR-466c-5p, mmu-miR-466f-5p, mmu-miR-466o-5p, mmu-miR-7650-3p
